# asparaginase activity

Organism: Homo sapiens
Source: Gene Ontology annotations
Aspect: molecular function
Evidence codes: IBA biological aspect of ancestor; IDA direct assay; IEA electronic annotation; IMP mutant phenotype; ISS sequence or structural similarity; TAS traceable author statement

Catalysis of the reaction: L-asparagine + H2O = L-aspartate + NH4+.

Genes annotated directly (2):
- ASRGL1 (asparaginase and isoaspartyl peptidase 1): enables, IDA PMID:19839645; IMP PMID:27106100; IEA; IBA
- ASPG (asparaginase): enables, TAS; IEA; ISS; IBA

Identifier: GO:0004067
Parent terms: is a amidase activity
